podophyllotoxin CTD 00006577
Homo sapiens, Enrichr library DSigDB

Set type: genes related to a drug: targets, kinase assay hits, perturbation signatures and literature links
Resource: http://tanlab.ucdenver.edu/DSigDB/DSigDBv1.0/

Genes (28):
- ESR1 (estrogen receptor 1)
- CYP3A4 (cytochrome P450 family 3 subfamily A member 4)
- PARP1 (poly(ADP-ribose) polymerase 1)
- NFKB1 (nuclear factor kappa B subunit 1)
- MDM2 (MDM2 proto-oncogene)
- AHR (aryl hydrocarbon receptor)
- TDP1 (tyrosyl-DNA phosphodiesterase 1)
- RELA (RELA proto-oncogene, NF-kB subunit)
- JAK2 (Janus kinase 2)
- NR0B1 (nuclear receptor subfamily 0 group B member 1)
- GMNN (geminin DNA replication inhibitor)
- CASP9 (caspase 9)
- PAX8 (paired box 8)
- MDM4 (MDM4 regulator of p53)
- VDR (vitamin D receptor)
- KLF5 (KLF transcription factor 5)
- APP (amyloid beta precursor protein)
- CASP2 (caspase 2)
- CASP3 (caspase 3)
- AR (androgen receptor)
- STAT3 (signal transducer and activator of transcription 3)
- STK33 (serine/threonine kinase 33)
- MITF (melanocyte inducing transcription factor)
- CFTR (CF transmembrane conductance regulator)
- NR5A1 (nuclear receptor subfamily 5 group A member 1)
- NR1H4 (nuclear receptor subfamily 1 group H member 4)
- MAPT (microtubule associated protein tau)
- CHRM4 (cholinergic receptor muscarinic 4)
